microRNA set: Zc3h12c
Species: Mus musculus
Database: miEAA, NPInter mature

microRNAs (8):
- mmu-miR-301a-3p
- mmu-miR-130c
- mmu-miR-721
- mmu-miR-130b-3p
- mmu-miR-6389
- mmu-miR-6341
- mmu-miR-301b-3p
- mmu-miR-130a-3p
